autosomal recessive limb-girdle muscular dystrophy type 2T
Saccharomyces cerevisiae S288C, Alliance of Genome Resources disease annotations

An autosomal recessive limb-girdle muscular dystrophy that has material basis in homozygous or compound heterozygous mutation in the GMPPB gene encoding the beta subunit of GDP-mannose pyrophosphorylase on chromosome 3p21.

Identifier: DOID:0110294
Synonyms: LGMD2T; MDDGC14; muscular dystrophy-dystroglycanopathy (limb-girdle) type C14; muscular dystrophy-dystroglycanopathy limb-girdle GMPPB-related; muscular dystrophy limb-girdle type 2T
Parent terms: is a autosomal recessive limb-girdle muscular dystrophy
Evidence codes: IEA electronic annotation

Associated genes (1):
- PSA1 (mannose-1-phosphate guanylyltransferase): implicated via orthology, IEA based on GMPPB (Hsa)
